Set: TG(20:3(5Z,8Z,11Z)/18:1(9Z)/18:3(9Z,12Z,15Z))
Species: Homo sapiens
Database: Harmonizome dataset HMDB Metabolites of Enzymes
Link: http://www.hmdb.ca/metabolites/HMDB51060
Set type: metabolite
Association: protein-metabolite associations by manual literature curation
Measurement: association by literature curation

Genes (34):
MOGAT3, LPL, APOA1, LIPG, LIPE, MGLL, PNPLA3, APOA4, CPT1B, CPT1A, MTTP, CD36, P4HB, DGAT1, LIPF, APOB, PNLIPRP1, APOA5, DGAT2, CEL, LIPA, PLB1, APOE, PNLIP, CES1,
PNPLA4, PNLIPRP2, CPT2, MOGAT1, CETP, APOC3, MOGAT2, LIPC, SLC27A1
